Organism: Homo sapiens
Source: Harmonizome dataset HMDB Metabolites of Enzymes
Set type: metabolite
Association: protein-metabolite associations by manual literature curation
Measurement: association by literature curation

Genes (34):
- APOA1 (apolipoprotein A1)
- APOA4 (apolipoprotein A4)
- APOA5 (apolipoprotein A5)
- APOB (apolipoprotein B)
- APOC3 (apolipoprotein C3)
- APOE (apolipoprotein E)
- CD36 (CD36 molecule (CD36 blood group))
- CEL (carboxyl ester lipase)
- CES1 (carboxylesterase 1)
- CETP (cholesteryl ester transfer protein)
- CPT1A (carnitine palmitoyltransferase 1A)
- CPT1B (carnitine palmitoyltransferase 1B)
- CPT2 (carnitine palmitoyltransferase 2)
- DGAT1 (diacylglycerol O-acyltransferase 1)
- DGAT2 (diacylglycerol O-acyltransferase 2)
- LIPA (lipase A, lysosomal acid type)
- LIPC (lipase C, hepatic type)
- LIPE (lipase E, hormone sensitive type)
- LIPF (lipase F, gastric type)
- LIPG (lipase G, endothelial type)
- LPL (lipoprotein lipase)
- MGLL (monoglyceride lipase)
- MOGAT1 (monoacylglycerol O-acyltransferase 1)
- MOGAT2 (monoacylglycerol O-acyltransferase 2)
- MOGAT3 (monoacylglycerol O-acyltransferase 3)
- MTTP (microsomal triglyceride transfer protein)
- P4HB (prolyl 4-hydroxylase subunit beta)
- PLB1 (phospholipase B1)
- PNLIP (pancreatic lipase)
- PNLIPRP1 (pancreatic lipase related protein 1)
- PNLIPRP2 (pancreatic lipase related protein 2 (gene/pseudogene))
- PNPLA3 (patatin like domain 3, 1-acylglycerol-3-phosphate O-acyltransferase)
- PNPLA4 (patatin like domain 4, phospholipase and triacylglycerol lipase)
- SLC27A1 (solute carrier family 27 member 1)

Gene set: TG(20:2n6/24:0/18:4(6Z,9Z,12Z,15Z))
Link: http://www.hmdb.ca/metabolites/HMDB53349
